Organism: Homo sapiens
Source: Enrichr library Rummagene transcription factors
Set type: gene sets mined from supplementary tables of open-access papers
Resource: https://rummagene.com/

Genes (461):
IL6R TNKS GTF3C6 ESRRG SDHAF2 CEP170 HTR3B VAC14 BDNF DNAJC15 PLEKHG4 GRIN2A GIPC1 LRRC4 FES ZNF512B ATP2A1 DIXDC1 CMTR2 NEO1 CSMD2 MARCHF5 TCF4 SFXN2 ITPRID1
ETF1 H4C16 GBA1 ZSCAN12 FAM167A ADAMTS9 TCEA2 MTMR9 ARHGEF2 KCTD13 APOBR RBX1 H1-5 SF3B2 SLC25A17 SSBP2 EIF5 NKAPD1 MAGI1 NF1 RABEP2 MARVELD3 DHX15 MRC2 PTK6
EFCAB11 ASF1B H4C4 TRIM46 SLCO6A1 H4C6 MSRA GRIA1 PRR7 CELF4 PA2G4 ARL3 DNAJC4 DNAJB1 FBXW10B YPEL1 EPB41L3 CENPV INPP4B XKR6 STIP1 ATRNL1 MRPL11 AKT3 PARP8
CLEC18C VPS54 EML2 NEK6 CUL3 EIF3C ZXDC ADAM15 ACTN1 CACNA1D UROC1 FBXW10 TIMM17A WBP1L ZNG1E CLEC18B PRKACA REST KLC1 ZNG1B ENTREP3 GALNT7 ARID1B KDM3B DEFB103A
GATA4 LRRC37A3 CCDC172 PITPNA FOXO1 SNX11 ZNG1F TVP23C-CDRT4 GABRA4 H2BC5 MSTO1 CBX8 B3GALNT1 RP1L1 ZFP30 TTI2 DIMT1 CLDN23 H2BC11 CREB3L1 ATP6V0A2 USF2 PGBD1 TMED4 GFRA1
SIL1 GRAMD1C NQO1 KIF2A SLFNL1 MPLKIP PIP4P2 CLK2 H1-4 TTC39B SLC35G5 LCORL BBS4 H4C14 LRRC36 NUFIP2 CFAP299 LRRC37B SLC35G6 ACP1 MUC1 PTPRF RANGAP1 B4GAT1 BAG5
NFATC2IP THBS3 MYO1C ZBTB7B HP1BP3 HNRNPR PRKCA DIPK2A CFAP57 SLC38A11 TIMM8B EHBP1 TRMT61A PIK3AP1 CHL1 MAPK1 HIVEP3 IL27 OR12D3 NCOR1 GABBR1 AMD1 HSPA9 ATXN1L SND1
ERCC8 TBX6 RGS6 WNK2 MLF2 PKLR POP7 MTSS2 ANKRD52 FAM13A COQ10A DGKI CNTN2 ZNF292 WNT9B UGP2 BRMS1 YY1AP1 CYP2F2P CPEB3 SYT11 NSD1 CLEC18A PIKFYVE TEF
RIN1 PPP1R13B CHADL EFNA3 FSCN3 MRPS30 H4C2 TMEM18 CTNNA1 KHDC4 ERI1 ZNF436 DEFB103B CS UBQLN4 SLC9A5 BRD8 DECR1 PTH2R BEGAIN FAM184A HIBADH OR2W1 TOP1 ZC3H10
OPRM1 FREM1 BBS1 OR2J3 AS3MT HAMP BORCS7 HCN3 DDOST FIGN TLL2 KIAA1328 SDHAF3 PTN FHIP2A DEFB107B PPIL2 GPX6 PREPL SOX7 IST1 COA8 EVI2A AFF3 DBN1
ZNG1A ASH1L TPGS2 LRRC37A2 SLC35G4 HYDIN FRAT2 TUBA3D SIX3 OR2J2 ALDOA H4C13 OMG POPDC1 ENOX1 BLK CTSB MARK3 ADGRL3 PMVK HTR1F EFNA1 H4C3 H4C15 GALNTL6
KDM4A PIGL MUC5AC OR14J1 VIP SLC3A1 TOX OR2J1 EP300 CNIH2 TECR CRY2 DGUOK TVP23C MEX3A H4C12 NTRK2 LRRC41 PPIP5K2 ALKAL2 GIN1 ZFYVE21 CYB561 EBF1 JAKMIP3
RPS23 CDH8 CNNM2 H4C5 MTX1 SETBP1 UBE2Q1 NT5C2 XPNPEP3 MAPKAP1 ISL1 GCC1 LHPP DENND1A NUDT22 SZT2 SLC39A14 UQCC2 RASGRF2 ZKSCAN4 ADSL PAPOLA PHF5A NAGA CD34
REV3L HSD17B3 TUBA3C A3GALT2 GON4L LMO4 FKBP2 GABRB1 PDIA6 SH2B1 LAMTOR2 H4C1 NEIL2 UTP6 BBX AP1G1 SLC39A5 AUTS2 FRAT1 GRIA4 CADM2 KLC2 LRRTM2 TAT PHLPP2
CYP2F1 MACIR EIF4G3 HMGB1 TBC1D5 GRM4 PPP3R1 PGAM4 ZKSCAN3 MARCHF10 REEP2 EIF3CL OR5V1 EVI2B PIP5K1B FOXP2 NPAS4 SH2D5 PLD5 CDK19 FDPS SLC29A2 ZBTB17 KIF17 NSF
NRXN3 PAN2 TET3 AGTPBP1 NFASC MAL2 KPNA4 RNF41 COPRS VRK1 SEL1L3 PHC2 TET2 EPCAM ZNG1C DSTYK TLK2 PRSS55 H4C11 PLCH2 TENM2 REC114 RCE1 ZSWIM6 ATAD5
FPGT-TNNI3K TAC1 GABRA2 AHCYL2 PLXNA2 EMB RUSC1 H4C8 DLGAP2 MFHAS1 ZBTB10 CSRNP3 CITED2 PGAM1 SDK1 RAB11FIP4 PPP1R3B XRCC3 AASDH PNO1 SAMD14 DEFB136 H4C9 NMD3 SCAMP3
PEX16 TKT H1-6 MGAT4B PINX1 CARD11 BHLHA9 ZSWIM7 PGBD2 HFE STK24 DLAT H1-2 L3MBTL2 PTMS KRTCAP2 EGR1 SLC35G3 FZR1 RIT1 HACD2 FOXP1 HS6ST1 TRPT1 COL5A1
SLC50A1 DEFB107A TVP23B LRRC37A FHOD1 SDCCAG8 STK32C SLC24A2 LARGE2 TNNI3K H2BC13

Gene list: PMC10274973-media-3.xlsx-ST18-Supplementary Table 18 476 Bonferroni Significant Results P 2 67 X 10-6 Of Gene Based Association Analyses H-MAGMA dlPFC Cortical Neurons For Sensation Seeking Factor ST18
Study: PMC10274973
